# MP:0010024 increased total body fat amount

Organism: Mus musculus
Source: Enrichr library MGI Mammalian Phenotype 2017
Set type: genes associated with a phenotype

Genes (120):
a, Abcg2, Adipoq, Adipor1, Adrm1, Agpat4, Alg13, Alms1, Ank2, Arl10, Arrdc1, Atl2, Bbs1, Bbs4, Bbs5, Bglap, Brd2, Ca7, Cartpt, Casq2, Ccar2, Ccdc80, Ccl25, Ceacam1, Cep19,
Cmtm5, Commd9, Coq2, Cpe, Crh, Csf2, Ctf1, Cyp17a1, Cyp19a1, Ddit3, Dkc1, Dmd, Dmxl2, Dnmt3a, Dpt, Drd3, Emc8, Enox1, Eomes, Esr1, Esr2, Eya4, F7, Fgf10, Fgf21,
Fto, Gdf15, Ghr, Ghrhr, Gnas, Gng13, Gpr26, Gtpbp2, Gucy2c, Hspa5, Htr2b, Il1r1, Iqsec3, Irs2, Kiss1r, Kmt2b, Lep, Lepr, Mc3r, Mc4r, Mtor, Myo15a, Ncald, Ncoa3, Neil1,
Npy1r, Npy5r, Npy6r, Oprm1, Pam, Pard6a, Pde8a, Pigf, Pkn1, Plac9, Pomc, Ppard, Ppargc1a, Ppm1l, Ppp2r5c, Prdm4, Prkab2, Prox1, Prpf31, Pyy, Recql4, Rgs4, Rpgrip1l, Rras2, Sim1,
Sirt3, Snap47, Snrpn, Spart, Stk16, Syt1, Tead1, Tgfbr2, Thra, THUMPD3-AS1, Timp3, Tlr5, Tmem132a, Tub, Tulp3, Txnip, Ubb, Ube2o, Usp38, Zeb1
